# HOXB9 (homeobox B9)

Organism: Homo sapiens
Source: RegNetwork

Targets (9):
KRTAP4-12 NCAM1 EP300 MDFI SAT1 RBPMS CREBBP BTG2 BTG1
